# PMC7408589 F12

Organism: Homo sapiens
Source: Enrichr library PFOCR Pathways 2023
Set type: genes read from a pathway figure of a published paper
Resource: https://pfocr.wikipathways.org/

Genes (14):
ATM, ATR, BAX, CASP3, CASP9, IGF1, IGFBP3, LIF, MDM2, MTOR, PERP, PTEN, SIAH1, TSC2

Study: PMC7408589
